gga-miR-7467-3p
Gallus gallus, miRDB v6.0

Method: targets predicted by MirTarget, scored from 50 to 100; a score above 80 is most likely real

Predicted targets, score 80 to 90 (71):
- ANAPC10 (anaphase promoting complex subunit 10)
- ANKRD44 (ankyrin repeat domain 44)
- ARHGAP20 (Rho GTPase activating protein 20)
- ARID1B (AT-rich interaction domain 1B)
- ARRDC3 (arrestin domain containing 3)
- ATG4B (autophagy related 4B cysteine peptidase)
- BBS9 (Bardet-Biedl syndrome 9)
- CD2 (CD2 molecule)
- CDK6 (cyclin dependent kinase 6)
- CDKL5 (cyclin dependent kinase like 5)
- CDYL2 (chromodomain Y-like 2)
- CENPO (centromere protein O)
- CEP128 (centrosomal protein 128)
- CHP1 (calcineurin like EF-hand protein 1)
- DAPP1 (dual adaptor of phosphotyrosine and 3-phosphoinositides)
- DCN (decorin)
- DCUN1D1 (defective in cullin neddylation 1 domain containing 1)
- DMTF1 (cyclin D binding myb like transcription factor 1)
- DNAAF9 (dynein axonemal assembly factor 9)
- ETNK1 (ethanolamine kinase 1)
- FRMPD2 (FERM and PDZ domain containing 2)
- GK2 (glycerol kinase 2)
- GPR12 (G protein-coupled receptor 12)
- HMGN1 (high mobility group nucleosome binding domain 1)
- HOXA1 (homeobox A1)
- HPCAL1 (hippocalcin like 1)
- HS2ST1 (heparan sulfate 2-O-sulfotransferase 1)
- IBA57 (IBA57 homolog, iron-sulfur cluster assembly)
- INO80D (INO80 complex subunit D)
- JAG2 (jagged canonical Notch ligand 2)
- KMT5B (lysine methyltransferase 5B)
- LEXM (lymphocyte expansion molecule)
- LOC101752260 (uncharacterized LOC101752260)
- LRP4 (LDL receptor related protein 4)
- MCM8 (minichromosome maintenance 8 homologous recombination repair factor)
- MFSD6 (major facilitator superfamily domain containing 6)
- MYORGL (myogenesis regulating glycosidase like)
- NATD1 (N-acetyltransferase domain containing 1)
- NDST1 (N-deacetylase and N-sulfotransferase 1)
- NEUROD6 (neuronal differentiation 6)
- NOVA1 (NOVA alternative splicing regulator 1)
- NRIP1 (nuclear receptor interacting protein 1)
- NUB1 (negative regulator of ubiquitin like proteins 1)
- OPA1 (OPA1, mitochondrial dynamin like GTPase)
- ORMDL3 (ORMDL sphingolipid biosynthesis regulator 3)
- PDE3A (phosphodiesterase 3A)
- PEAK1 (pseudopodium enriched atypical kinase 1)
- PLPP2 (phospholipid phosphatase 2)
- POMGNT1 (protein O-linked mannose N-acetylglucosaminyltransferase 1 (beta 1,2-))
- POU2F1 (POU class 2 homeobox 1)
- PPCDC (phosphopantothenoylcysteine decarboxylase)
- RELCH (RAB11 binding and LisH domain, coiled-coil and HEAT repeat containing)
- RPF1 (ribosome production factor 1 homolog)
- RWDD1 (RWD domain containing 1)
- SARM1 (sterile alpha and TIR motif containing 1)
- SDF4 (stromal cell derived factor 4)
- SETD1A (SET domain containing 1A)
- SMAP2 (small ArfGAP2)
- SMIM20 (small integral membrane protein 20)
- SOS1 (SOS Ras/Rac guanine nucleotide exchange factor 1)
- SPRED2 (sprouty related EVH1 domain containing 2)
- TAX1BP3 (Tax1 binding protein 3)
- TMEM159 (transmembrane protein 159)
- TPRKB (TP53RK binding protein)
- TROVE2 (TROVE domain family member 2)
- TTYH3 (tweety family member 3)
- UGT8L (UDP glycosyltransferase 8 like)
- UTP18 (UTP18, small subunit processome component)
- WASF1 (WAS protein family member 1)
- YWHAG (tyrosine 3-monooxygenase/tryptophan 5-monooxygenase activation protein gamma)
- ZYG11B (zyg-11 family member B, cell cycle regulator)

Predicted targets, score 90 to 100 (21):
- RRAS (related RAS viral (r-ras) oncogene homolog)
- CSNK1D (casein kinase 1 delta)
- GLRX (glutaredoxin)
- DNM1 (dynamin 1)
- ADAM10 (ADAM metallopeptidase domain 10)
- FAIM (Fas apoptotic inhibitory molecule)
- RBFOX2 (RNA binding fox-1 homolog 2)
- TMEM72 (transmembrane protein 72)
- ARHGAP12 (Rho GTPase activating protein 12)
- PHTF2 (putative homeodomain transcription factor 2)
- PLPP3 (phospholipid phosphatase 3)
- SGIP1 (SH3 domain GRB2 like endophilin interacting protein 1)
- ITM2A (integral membrane protein 2A)
- PCDH17 (protocadherin 17)
- SNX29 (sorting nexin 29)
- KIAA0232 (KIAA0232)
- SRSF1 (serine and arginine rich splicing factor 1)
- PAWR (pro-apoptotic WT1 regulator)
- ZC3H6 (zinc finger CCCH-type containing 6)
- SLC25A19 (solute carrier family 25 member 19)
- SYT14 (synaptotagmin 14)

Transcript models since retired from RefSeq, score 80 or more (78):
XM_003642212, XM_003642808, XM_004935338, XM_004942964, XM_004945080, XM_004947708, XM_015272747, XM_015273091, XM_015275131, XM_015275735, XM_015275736, XM_015276024, XM_015276826, XM_015277475, XM_015277504, XM_015278735, XM_015278736, XM_015278738, XM_015278739, XM_015278740, XM_015278742, XM_015279042, XM_015279043, XM_015279367, XM_015279369,
XM_015279374, XM_015279375, XM_015280092, XM_015281574, XM_015281575, XM_015281576, XM_015282118, XM_015282121, XM_015282122, XM_015282511, XM_015283535, XM_015283854, XM_015283857, XM_015283859, XM_015283860, XM_015284514, XM_015284515, XM_015285443, XM_015286046, XM_015286157, XM_015286389, XM_015286823, XM_015287962, XM_015287979, XM_015288009,
XM_015288046, XM_015288060, XM_015288062, XM_015288065, XM_015288075, XM_015288085, XM_015289356, XM_015289358, XM_015290685, XM_015290688, XM_015291102, XM_015291103, XM_015291104, XM_015291105, XM_015291107, XM_015291110, XM_015291111, XM_015291112, XM_015291396, XM_015291398, XM_015291728, XM_015291850, XM_015294302, XM_015296702, XM_015297662,
XM_015298735, XM_015298743, XM_421732
